# TG(20:0/18:2(9Z,12Z)/o-18:0)

Organism: Homo sapiens
Source: Harmonizome dataset HMDB Metabolites of Enzymes
Set type: metabolite
Association: protein-metabolite associations by manual literature curation
Measurement: association by literature curation

Genes (34):
- PNLIPRP1 (pancreatic lipase related protein 1)
- PNPLA4 (patatin like domain 4, phospholipase and triacylglycerol lipase)
- PNLIPRP2 (pancreatic lipase related protein 2 (gene/pseudogene))
- LIPG (lipase G, endothelial type)
- APOA5 (apolipoprotein A5)
- PNPLA3 (patatin like domain 3, 1-acylglycerol-3-phosphate O-acyltransferase)
- CPT2 (carnitine palmitoyltransferase 2)
- CPT1A (carnitine palmitoyltransferase 1A)
- LPL (lipoprotein lipase)
- MOGAT1 (monoacylglycerol O-acyltransferase 1)
- LIPE (lipase E, hormone sensitive type)
- CES1 (carboxylesterase 1)
- DGAT2 (diacylglycerol O-acyltransferase 2)
- DGAT1 (diacylglycerol O-acyltransferase 1)
- LIPA (lipase A, lysosomal acid type)
- APOA1 (apolipoprotein A1)
- LIPF (lipase F, gastric type)
- MGLL (monoglyceride lipase)
- P4HB (prolyl 4-hydroxylase subunit beta)
- CEL (carboxyl ester lipase)
- APOB (apolipoprotein B)
- PLB1 (phospholipase B1)
- CD36 (CD36 molecule (CD36 blood group))
- APOC3 (apolipoprotein C3)
- LIPC (lipase C, hepatic type)
- CPT1B (carnitine palmitoyltransferase 1B)
- CETP (cholesteryl ester transfer protein)
- MTTP (microsomal triglyceride transfer protein)
- MOGAT2 (monoacylglycerol O-acyltransferase 2)
- SLC27A1 (solute carrier family 27 member 1)
- PNLIP (pancreatic lipase)
- MOGAT3 (monoacylglycerol O-acyltransferase 3)
- APOA4 (apolipoprotein A4)
- APOE (apolipoprotein E)

Link: http://www.hmdb.ca/metabolites/HMDB45892
